Gene list: inclusion body assembly
Species: Homo sapiens
Database: Harmonizome dataset GO Biological Process Annotations 2025
Description: The aggregation, arrangement and bonding together of a set of components to form an inclusion body. (Gene Ontology, GO_0070841)
Link: http://amigo.geneontology.org/amigo/term/GO:0070841
Set type: biological process
Association: gene-biological process associations from curated gene annotations
Measurement: association by literature curation

Genes (7):
MAPT, HDAC6, UBD, PRKN, HSP90AA1, TRIM37, BAG3
